cellular osmotic stress response variant
Caenorhabditis elegans, WormBase phenotype annotations

Cells exhibit variations in the response to osmotic stress compared to control. In C. elegans, exposure to stress-inducing osmotic conditions invokes cellular changes, including transcriptional up or down-regulation of genes.

Identifier: WBPhenotype:0001725
Parent terms: is a cell stress response variant; is a chemical response variant; is a organism osmotic stress response variant

Genes whose perturbation gives this phenotype (3):
- rab-5 (small monomeric GTPase): (RNAi) WBPaper00038424
- elt-3 (Transcription factor elt-3): (allele) WBPaper00032031
- dyn-1 (Dynamin): (RNAi) WBPaper00038424
